Organism: Saccharomyces cerevisiae S288C
Source: Gene Ontology annotations
Aspect: biological process
Evidence codes: IMP mutant phenotype

Genes annotated directly (1):
- HXK2 (hexokinase 2): involved in, IMP PMID:31862471

GO term: negative regulation of apoptotic signaling pathway
Any process that stops, prevents or reduces the frequency, rate or extent of apoptotic signaling pathway.
Identifier: GO:2001234
Synonyms: negative regulation of apoptotic signalling pathway
Parent terms: is a negative regulation of signal transduction; is a negative regulation of apoptotic process; is a regulation of apoptotic signaling pathway
Regulates: negatively regulates apoptotic signaling pathway
